Organism: Homo sapiens
Source: Rat Genome Database Pathway Ontology annotations
Evidence codes: EXP inferred from experiment

Genes annotated directly: EXP from SMPDB (4):
REN ACE AGT AGTR1

Pathway: lisinopril pharmacodynamics pathway
The pathway of lisinopril-target interaction and of the biochemical or physiological responses to drug. The drug is an ACE inhibitor used for the treatment of hypertension and also for other cardiovascular and kidney diseases. Genetic variations can cause differences in the response of the organism to the drug.
Identifier: PW:0001720
Parent terms: is a ACE inhibitor pharmacodynamics pathway; is a lisinopril drug pathway
